Organism: Homo sapiens
Source: Harmonizome dataset CTD Gene-Chemical Interactions
Set type: chemical
Association: gene-chemical associations by manual literature curation
Measurement: association by literature curation

Genes (40):
- ACACA (acetyl-CoA carboxylase alpha)
- AIFM1 (apoptosis inducing factor mitochondria associated 1)
- AKT1 (AKT serine/threonine kinase 1)
- BAK1 (BCL2 antagonist/killer 1)
- BAX (BCL2 associated X, apoptosis regulator)
- BCL2 (BCL2 apoptosis regulator)
- BECN1 (beclin 1)
- CASP3 (caspase 3)
- CASP7 (caspase 7)
- CASP8 (caspase 8)
- CAT (catalase)
- CCND1 (cyclin D1)
- CCND3 (cyclin D3)
- CCNE1 (cyclin E1)
- CDK4 (cyclin dependent kinase 4)
- CDKN1A (cyclin dependent kinase inhibitor 1A)
- CDKN1B (cyclin dependent kinase inhibitor 1B)
- CTNNB1 (catenin beta 1)
- CYCS (cytochrome c, somatic)
- CYP2C19 (cytochrome P450 family 2 subfamily C member 19)
- DDIT3 (DNA damage inducible transcript 3)
- EIF2AK3 (eukaryotic translation initiation factor 2 alpha kinase 3)
- EIF2S1 (eukaryotic translation initiation factor 2 subunit alpha)
- EIF4EBP1 (eukaryotic translation initiation factor 4E binding protein 1)
- ERN1 (endoplasmic reticulum to nucleus signaling 1)
- HSPA5 (heat shock protein family A (Hsp70) member 5)
- ICAM1 (intercellular adhesion molecule 1)
- IL6 (interleukin 6)
- JUN (Jun proto-oncogene, AP-1 transcription factor subunit)
- LEP (leptin)
- MTOR (mechanistic target of rapamycin kinase)
- NFKB1 (nuclear factor kappa B subunit 1)
- NOS2 (nitric oxide synthase 2)
- PARP1 (poly(ADP-ribose) polymerase 1)
- RPS6KB1 (ribosomal protein S6 kinase B1)
- TGFB1 (transforming growth factor beta 1)
- TNF (tumor necrosis factor)
- TOP1 (DNA topoisomerase I)
- TOP2A (DNA topoisomerase II alpha)
- VEGFA (vascular endothelial growth factor A)

Set: ursolic acid
A pentacyclic triterpenoid that has formula C30H48O3. (Chemical Entities of Biological Interest Ontology, CHEBI_9908)
Link: http://ctdbase.org/detail.go?type=chem&acc=C005466
